GO term: protein localization to pericentriolar material
Species: Sus scrofa
Database: Gene Ontology annotations
Description: A process in which a protein is transported to, or maintained in, a location within a pericentriolar material.
Identifier: GO:1905793
Synonyms: protein localisation in pericentriolar material; protein localisation to pericentriolar material; protein localization in pericentriolar material
Parent terms: is a protein localization to centrosome
Aspect: biological process
Evidence codes: IEA electronic annotation

Genes annotated directly (1):
- NUDCD3 (NudC domain containing 3): involved in, IEA
